Gene group: Canonical Notch ligands
Species: Homo sapiens
Database: HGNC gene groups
Description: The canonical Notch ligands are members of the Delta/Serrate/Lag-1 (DSL) family of proteins. When they bind to Notch receptors this induces a conformational change (regulated intramembrane proteolysis) in the receptor, freeing its Notch intracellular domain (NICD). The NICD can then translocate to the nucleus and promote gene transcription.    References: PMID:17623096, PMID:18758484.
Identifier: HGNC group 2279

Members (5):
DLL4 DLL3 JAG2 DLL1 JAG1
